GO term: NAD+-protein mono-ADP-ribosyltransferase activity
Species: Homo sapiens
Database: Gene Ontology annotations
Description: Catalysis of the reaction: amino acyl-[protein] + NAD+ = H+ + (ADP-D-ribosyl)-amino acyl-[protein] + nicotinamide.
Identifier: GO:1990404
Synonyms: protein ADP-ribosylase activity; protein mono-ADP-ribosyltransferase activity
Parent terms: is a pentosyltransferase activity; is a catalytic activity, acting on a protein
Child terms with annotated genes: NAD+-protein-arginine ADP-ribosyltransferase activity (6); NAD+-protein-C-terminal glycine ADP-ribosyltransferase activity (1); NAD+-protein-cysteine ADP-ribosyltransferase activity (6); NAD+-protein-lysine ADP-ribosyltransferase activity (5); NAD+-protein-serine ADP-ribosyltransferase activity (2); NAD+-protein-aspartate ADP-ribosyltransferase activity (13); NAD+-protein-glutamate ADP-ribosyltransferase activity (12); NAD+-protein-tyrosine ADP-ribosyltransferase activity (1); NAD+-protein-histidine ADP-ribosyltransferase activity (1)
Aspect: molecular function
Evidence codes: IBA biological aspect of ancestor; IDA direct assay; IEA electronic annotation; IMP mutant phenotype; TAS traceable author statement

Genes annotated directly (16):
- PARP1 (poly(ADP-ribose) polymerase 1): enables, IDA PMID:19764761; IDA (has input RPA1) PMID:24906880; IDA PMID:25043379; IDA PMID:25533949; 9 more
- PARP4 (poly(ADP-ribose) polymerase family member 4): enables, IDA PMID:25043379
- PARP10 (poly(ADP-ribose) polymerase family member 10): enables, IDA PMID:18851833; IMP PMID:24695737; IDA PMID:25043379; IEA
- SIRT6 (sirtuin 6): enables, TAS PMID:17456799; IDA (has input PARP1) PMID:21680843; IDA (has input PARP1) PMID:22753495; IDA PMID:27322069; 2 more
- TIPARP (TCDD inducible poly(ADP-ribose) polymerase): enables, IDA PMID:11716501; IDA PMID:25043379; IBA
- PARP15 (poly(ADP-ribose) polymerase family member 15): enables, IDA PMID:25043379; IEA
- PARP11 (poly(ADP-ribose) polymerase family member 11): enables, IDA PMID:25043379; IBA
- PARP12 (poly(ADP-ribose) polymerase family member 12): enables, IDA PMID:25043379; IBA
- PARP2 (poly(ADP-ribose) polymerase 2): enables, IDA PMID:25043379; IDA PMID:28190768; IDA PMID:32028527; IDA PMID:32939087; 2 more
- PARP14 (poly(ADP-ribose) polymerase family member 14): enables, IDA PMID:18851833; IDA PMID:25043379
- PARP3 (poly(ADP-ribose) polymerase family member 3): enables, IDA PMID:20064938; IDA PMID:24598253; IDA PMID:25043379
- TNKS (tankyrase): enables, IDA (has input TERF1; has input TNKS) PMID:15133513; IDA PMID:25043379; IDA (has input TERF1; has input TNKS) PMID:9822378; IEA
- TNKS2 (tankyrase 2): enables, IDA PMID:11739745; IDA PMID:25043379; IEA
- PARP16 (poly(ADP-ribose) polymerase family member 16): enables, IDA PMID:25043379
- PARP8 (poly(ADP-ribose) polymerase family member 8): enables, IDA PMID:25043379
- SIRT4 (sirtuin 4): enables, TAS PMID:17456799

Shown not to apply (5):
- SIRT5 (sirtuin 5): enables, TAS PMID:17456799
- SIRT3 (sirtuin 3): enables, TAS PMID:17456799
- SIRT2 (sirtuin 2): enables, TAS PMID:17456799
- SIRT1 (sirtuin 1): enables, TAS PMID:17456799
- ZC3HAV1 (zinc finger CCCH-type containing, antiviral 1): enables, IDA PMID:25043379

Further genes annotated to more specific terms (7):
ARF4, ART1, ART3, ART4, ART5, PARP6, PARP9
